Disease: hypotrichosis 3
Species: Homo sapiens
Database: GenCC gene-disease validity submissions
Identifier: MONDO:0013514

Genes (1):
- KRT74 (keratin 74): moderate (autosomal dominant, G2P) PMID:20346438 PMID:21188418; moderate (autosomal dominant, PanelApp Australia) PMID:20346438 PMID:21188418
